Organism: Homo sapiens
Source: Harmonizome dataset Rummagene Transcription Factor Associations 2026
Set type: transcription factor
Association: gene-transcription factor associations from automated text-mining of biomedical literature
Measurement: association by text-mining

Genes (470):
ABCA1, ABCB1, ABCB8, ABCC1, ABCC3, ABCG2, ACAN, ACO1, ACVRL1, ADA, ADAM10, ADAM17, ADAM23, ADGRE5, ADH6, ADIPOQ, ADRA1A, ADRA2B, ADRB3, AGT, AGTR1, AHR, ALOX12, ALOX15B, ALOX5,
AMACR, APAF1, APEX1, APLNR, APOA1, APOC3, APOE, APP, AR, AREG, ARF6, ASPN, ATF2, ATM, ATP2A2, ATP2A3, ATP2C1, B4GALT1, B4GALT5, BACE1, BACE2, BAG2, BAX, BCL2, BDKRB1,
BIRC5, BLMH, BRCA1, BRD7, BSG, BTK, C1QBP, C4A, C4B, CA9, CASP3, CAT, CAV1, CBFB, CBS, CCK, CCL2, CCL5, CCN2, CCNA2, CCND1, CCND2, CD14, CD151, CD163,
CD1D, CD28, CD2AP, CD44, CD83, CD99, CDC42BPG, CDH2, CDH3, CDK4, CDK6, CDKN1A, CDKN1B, CDKN2A, CDKN2B, CENPH, CENPW, CERS2, CES1, CETP, CFTR, CHGA, CHI3L1, CHRNB4, CHST4,
CIC, CLDN3, COL11A2, COL18A1, COL1A1, COL2A1, COL7A1, COMP, CREB1, CREM, CRMP1, CSNK2A1, CTSB, CTSL, CXADR, CXCL1, CXCL14, CXCL5, CYP17A1, CYP19A1, CYP1B1, CYP27A1, CYP2F1, CYP3A4, CYP3A5,
CYP3A7, CYP7A1, CYP7B1, DBF4, DCK, DDB1, DDB2, DHCR24, DMRT1, DNASE2, DNMT1, DNMT3A, DNMT3B, DPYSL2, DRG2, E2F1, EAPP, EDNRB, EGF, EGFR, EGR1, ELF4, ELMO3, ENG, EPO,
EPOR, ERBB2, ERVW-1, ESR1, EZR, F10, F2R, F3, F7, FABP6, FAS, FASLG, FBLN1, FBN1, FBP1, FES, FGFBP1, FGFR1, FGFR3, FGL2, FMR1, FOLR1, FOS, FOXM1, FPGS,
FUT4, FXR2, GAST, GATA3, GCLC, GDA, GDF5, GFER, GH2, GIPR, GJA1, GM2A, GPR39, GRIN1, GRK2, GSPT1, GSTP1, H4C14, HAS2, HBEGF, HBZ, HCN2, HCN4, HDAC4, HGF,
HLA-G, HMGA1, HMGA2, HNF4A, HOXB7, HPR, HRAS, HSD11B2, HSD17B1, HSD17B11, HSD17B2, HSD3B1, HTR1A, HTT, HYAL1, ICAM1, ID4, IFNGR1, IGF1R, IGF2, IGFBP1, IGFBP3, IGFBP4, IL10, IL2,
IL2RB, IL3, IL6, IMPDH2, INPP5J, INSR, IRF5, IRS2, ISG20, ITGA2, ITGA5, ITGAD, ITGAV, ITGAX, ITGB2, ITGB3, IVL, KCNH2, KCNQ2, KCNQ3, KCTD11, KDR, KIF2C, KISS1, KIT,
KLF8, KLK3, KRT14, KRT16, KRT18, KRT19, KRT5, LAMA1, LCAT, LDHA, LDHC, LDLR, LEP, LMO4, LOXL4, LPL, LRP5, LSP1, LTBP4, LTC4S, LTF, LYZ, MACROD1, MAOB, MAT2A,
MAT2B, MCTS1, MDM2, ME1, MET, MGMT, MICA, MICB, MIF, MME, MMP11, MMP14, MMP2, MMP28, MMP9, MMRN1, MNDA, MPG, MPO, MTA1, MUC2, MUC4, MUC5AC, MUC6, MYBL1,
MYBL2, MYC, MYCN, NDUFV1, NDUFV2, NF1, NFKB1, NFKB2, NKX2-1, NOL7, NOS1, NOS3, NPY, NQO2, NR4A1, NR5A1, NT5E, OAT, ODC1, OPRM1, OXTR, P2RX4, P4HA1, PADI1, PADI3,
PAX6, PCK1, PDE6A, PDE6B, PDGFB, PDGFC, PDHA1, PDIA2, PELO, PGLYRP2, PGR, PHGDH, PLAA, PLAC1, PLAT, PLAU, PLAUR, PNOC, POLD1, POLD2, POLE2, PON1, POR, PPL, PPP2R2B,
PRKCE, PRM1, PRNP, PROM1, PRSS50, PSEN1, PSIP1, PTEN, PTGES, PTGIR, PTGS2, PTHLH, PTK6, PTN, PTTG1, RARA, RASSF1, RECK, RECQL4, RELA, RETN, RGN, RORA, RPS3A, SCNN1B,
SCT, SCTR, SERPINB5, SERPINE1, SGPL1, SIGIRR, SIRT1, SKP2, SLC13A4, SLC15A1, SLC19A1, SLC19A2, SLC19A3, SLC25A20, SLC29A1, SLC31A1, SLC39A1, SLC39A8, SLC3A2, SLC4A2, SLC5A8, SLC7A5, SLC9A2, SMARCA1, SMPD1,
SNAP25, SNAPC1, SNRPN, SOCS1, SOD1, SOD2, SOX3, SOX9, SP3, SPN, SPP1, SPRY2, SQSTM1, SRC, SREBF1, SRY, ST6GAL1, STAR, STARD3, STK11, SYP, TAF7, TBX21, TBXA2R, TCN2,
TERF2, TERT, TF, TFPI2, TGFA, TGFB1, TGFBR2, TGM4, TH, THBD, TICAM1, TIMP1, TIMP2, TIMP3, TINF2, TK1, TLR2, TMPO, TNC, TNF, TNFRSF10B, TNFSF10, TNFSF14, TNNI3, TPMT,
TYMP, TYMS, UBC, UGCG, UGDH, UGT1A4, UGT2B15, USP7, UTRN, VAMP2, VDR, VEGFA, VIM, WAS, WIF1, WRN, WT1, XIAP, XPC, YY1

Set: PMC11756367-peerj-13-18820-s001.xls-SP1-Target_SP1
Study: PMC11756367
